Organism: Rattus norvegicus
Source: Alliance of Genome Resources disease annotations
Evidence codes: IEA electronic annotation; IEP expression pattern

Associated genes (17):
- Apoa1 (apolipoprotein A1): marker via orthology, IEA based on APOA1 (Hsa)
- Axin2 (axin 2): marker via orthology, IEA based on AXIN2 (Hsa)
- Cdh1 (cadherin 1): marker via orthology, IEA based on CDH1 (Hsa)
- Cldn1 (claudin 1): marker via orthology, IEA based on CLDN1 (Hsa) | marker, IEP PMID:16647953
- Ctnnb1 (catenin beta 1): marker via orthology, IEA based on CTNNB1 (Hsa)
- Dpep1 (dipeptidase 1): implicated via orthology, IEA based on DPEP1 (Hsa)
- Fas (Fas cell surface death receptor): marker via orthology, IEA based on FAS (Hsa)
- Gpc3 (glypican 3): marker via orthology, IEA based on GPC3 (Hsa)
- Mir21 (microRNA 21): marker via orthology, IEA based on MIR21 (Hsa)
- Mir34a (microRNA 34a): marker via orthology, IEA based on MIR34A (Hsa)
- Mki67 (marker of proliferation Ki-67): implicated via orthology, IEA based on MKI67 (Hsa)
- Nap1l1 (nucleosome assembly protein 1-like 1): marker via orthology, IEA based on NAP1L1 (Hsa)
- Sall1 (spalt-like transcription factor 1): marker via orthology, IEA based on SALL1 (Hsa)
- Sall4 (spalt-like transcription factor 4): marker via orthology, IEA based on SALL4 (Hsa)
- Smo (smoothened, frizzled class receptor): marker via orthology, IEA based on SMO (Hsa)
- Spop (speckle type BTB/POZ protein): marker via orthology, IEA based on SPOP (Hsa)
- Zfhx3 (zinc finger homeobox 3): marker via orthology, IEA based on ZFHX3 (Hsa)

Disease: hepatoblastoma
A malignant neoplasm occurring in young children, primarily in the liver, composed of tissue resembling embryonal or fetal hepatic epithelium, or mixed epithelial and mesenchymal tissues. (Stedman, 25th ed)
Identifier: DOID:687
Synonyms: HBL; hepatoblastomas
Parent terms: is a liver cancer; is a Complex and Mixed Neoplasms
